hsa-miR-630
Homo sapiens, Harmonizome dataset TargetScan Predicted Nonconserved microRNA Targets

microRNA 630. microRNAs (miRNAs) are short (20-24 nt) non-coding RNAs that are involved in post-transcriptional regulation of gene expression in multicellular organisms by affecting both the stability and translation of mRNAs. miRNAs are transcribed by RNA polymerase II as part of capped and polyadenylated primary transcripts (pri-miRNAs) that can be either protein-coding or non-coding. The primary transcript is cleaved by the Drosha ribonuclease III enzyme to produce an approximately 70-nt stem-loop precursor miRNA (pre-miRNA), which is further cleaved by the cytoplasmic Dicer ribonuclease to generate the mature miRNA and antisense miRNA star (miRNA*) products. The mature miRNA is incorporated into a RNA-induced silencing complex (RISC), which recognizes target mRNAs through imperfect base pairing with the miRNA and most commonly results in translational inhibition or destabilization of the target mRNA. The RefSeq represents the predicted microRNA stem-loop. [provided by RefSeq, Sep 2009] (NCBI Entrez Gene Database, 693215)

Link: http://www.targetscan.org/cgi-bin/targetscan/vert_70/targetscan.cgi?mirg=hsa-miR-630
Set type: microRNA
Association: target gene-microRNA associations predicted using nonconserved miRNA seed sequences
Measurement: association by computational motif search

Genes (318):
EXO1, SLC26A11, CEP44, CCNE2, CCDC71L, H3-5, ARL6, ST3GAL6, RNF103, PSMC2, LNX1, RASGEF1A, ZNF75D, GABPB1, PLA2G7, MCM8, BEND7, NSUN4, PHIP, SLCO1B1, NCOR1, TMEM170A, ZFP1, FHDC1, SAMD13,
SLCO3A1, SAMD12, TFG, AVEN, ABCC2, GEMIN5, TOMM7, PRSS12, TDO2, SLC51A, ZNF678, SURF6, ZNF17, ENPP4, RORB, SPHKAP, PSMA1, MTM1, NDUFA5, PI4K2B, ZNF770, ZC3HAV1L, VCP, CGAS, ZFAND5,
MYOC, RHD, YME1L1, AGK, EOGT, LRRC2, ASB4, SYAP1, AIG1, CPAMD8, PDP1, GPR4, CYLC2, AKAP10, LRCH1, MACROD2, RAD54B, COMMD8, TMX4, PCLO, PDE7A, PPAT, DIPK2A, SMIM43, SYNRG,
NEXN, PGM3, SNRNP40, QSER1, LIN9, ICE1, ANKRD36B, PTPRC, GPR82, F3, HSD17B3, ZNF354B, ANKMY2, WASHC4, ZNF793, FIBIN, SHTN1, GNB1, WWOX, INHBB, CNOT4, ERO1B, TLR4, DPY19L2, NHS,
HMGCR, RPH3A, NUDT15, SRSF10, CDC7, SEC61G, FBXO47, DSE, SLMAP, ZNF140, WSB1, STBD1, ATXN10, ATG2B, GABRA4, PCDH9, MOCS3, ZNF711, GBE1, DNMT3A, DIXDC1, COMMD3-BMI1, PON1, SAV1, THAP9,
BMI1, SPZ1, ACBD5, DCAF12L1, RAB41, RGP1, B4GALT4, SLC1A3, PXYLP1, USP6NL, CLIC2, TM7SF3, SMIM24, TIGIT, KCNT2, SMAD9, CRPPA, COMMD10, TP53RK, ZNF431, ZNF552, DOCK8, PLA2G4C, CRISP3, SOD2,
BDP1, SCD5, EZH2, EZR, PPP6R2, EFCAB5, TBC1D32, SCD, CLTRN, LRRC75A, ARL5A, B3GALNT2, INA, ZNF536, SYNE4, LAPTM5, PURG, PRAMEF11, PRAMEF4, OGN, CEP19, LRRC8B, SMIM15, CTSE, CTHRC1,
ARHGEF39, PRAMEF9, SLITRK3, MTMR7, LYPD6, PLD6, CCER1, ZC3H7A, PRAMEF15, ANGPT1, DCDC2B, BMP8A, OPA3, SMIM10, CADPS, FAM13C, RIMKLA, VSIG1, TEX101, VIM, DZIP1, UPP2, TOB2, ETS1, SIT1,
ZNF763, RAD1, LRIG3, ZNF782, ZBTB8B, GABPB2, SMLR1, TMEM184B, UBQLN2, ZNF397, CDC23, ZMAT3, PUS10, ANGPTL3, MCM9, LSAMP, MSR1, KATNAL1, CACYBP, TPM1, FOXG1, MRTO4, MME, SP100, EMCN,
PIGK, SOCS2, FRMD7, PHKA1, TBC1D9, IDH3A, PRKCI, ENY2, ZNF865, PAK5, RNF135, DSG2, GALNT1, HNMT, CFAP20DC, TPR, PRPS2, ODF2L, CFLAR, NEK2, MARCHF1, SUCLA2, TMEM26, CRIPTO, GHITM,
DDX4, GUCY1B1, LUC7L3, TTLL11, SEH1L, FLVCR1, ZNF100, KPNA4, PAWR, ZNF605, SERPINB8, POC1B, GCNT2, ANKDD1A, PELI1, KCND2, TNPO1, DCAF17, ZNF212, ATP8B4, MFAP3L, SLC2A13, BBS4, BTLA, RHOB,
SCARB2, ANKRD30A, CRBN, SALL3, GINS1, FAM218A, RBMX, TPM4, PIERCE2, ZNF585B, MUC21, UPRT, FUT8, KCNJ15, TMEM156, SMNDC1, LPL, GGA2, PTPN22, GALK2, SPG11, NIPSNAP3B, ATP11C, BBS9, WIF1,
MOB4, VSIR, SLC22A2, RAD18, ZNF585A, IDS, PURB, ITGA1, URI1, PRPF38B, HSPE1-MOB4, F8, MFSD11, MCUR1, DDIAS, NEUROG3, MAGEE1, ITPRID1
